Organism: Mus musculus
Source: Mouse Genome Informatics, Mammalian Phenotype annotations of single-gene genotypes

Genes whose perturbation gives this phenotype (10):
- Adam19 (ADAM metallopeptidase domain 19): Adam19<tm1Asf>/Adam19<tm1Asf> PMID:14975714
- Baz1b (bromodomain adjacent to zinc finger domain, 1B): Baz1b<tm1Ska>/Baz1b<tm1Ska> PMID:19470456
- Hif3a (hypoxia inducible factor 3, alpha subunit): Hif3a<tm1Mym>/Hif3a<tm1Mym> PMID:18070924
- Igf2r (insulin-like growth factor 2 receptor): Igf2r<tm1Stw>/Igf2r<+> PMID:8001817
- Klf3 (Kruppel-like transcription factor 3 (basic)): Klf3<Gt(XS0187)Wtsi>/Klf3<Gt(XS0187)Wtsi> PMID:23874215; Klf3<Gt(CH0516)Wtsi>/Klf3<Gt(CH0516)Wtsi> PMID:23874215
- Ldb3 (LIM domain binding 3): Ldb3<tm6.2Chen>/Ldb3<tm6.2Chen> PMID:21303826
- Ndufs6 (NADH:ubiquinone oxidoreductase core subunit S6): Ndufs6<Gt(AR0138)Wtsi>/Ndufs6<Gt(AR0138)Wtsi> PMID:22474353
- Nos3 (nitric oxide synthase 3, endothelial cell): Nos3<tm1Unc>/Nos3<tm1Unc> PMID:12176963
- Ntf3 (neurotrophin 3): Ntf3<tm1Par>/Ntf3<+> PMID:8841198
- Ppp3r1 (protein phosphatase 3, regulatory subunit B, alpha isoform (calcineurin B, type I)): Ppp3r1<tm1.1Jhon>/Ppp3r1<tm1.1Jhon> PMID:32882262

Further genes annotated to more specific terms (82):
Abca1, Ada, Adamts6, Adora2a, Ap2b1, Aplnr, Atp13a3, b2b1117.2Clo, b2b1117Clo, b2b1163.2Clo, b2b1163Clo, b2b1200.2Clo, b2b1200Clo, b2b1511.2Clo, b2b1511Clo, b2b1594Clo, b2b1639Clo, b2b1714Clo, b2b1723Clo, b2b1879Clo, b2b2059Clo, b2b2110.2Clo, b2b2110Clo, b2b2140Clo, b2b2153.1Clo,
b2b2153.2Clo, b2b2153Clo, b2b2187.2Clo, b2b2187Clo, b2b227.2Clo, b2b227Clo, b2b2362.2Clo, b2b2362Clo, b2b2738Clo, b2b370Clo, b2b383Clo, b2b842Clo, b2b904.2Clo, b2b904Clo, b2b913Clo, b2b918Clo, b2b999Clo, Bmp4, Cacna1c, Cav1, Cavin1, Chrd, Col1a1, Dnah11, Dnah5,
Epo, Erg, Fbn1, Foxj1, Gaa, Gucy1a1, Hey2, Hmox1, Hoxa1, hph1, Hras, Lox, Lrp2, Ltbp4, Mylk3, Ndst1, Nppa, Pdgfa, Phc1, Pkd1, Robo1, S100a1, Sema3a, Sirt1, Slc6a4,
Slit3, Sod3, Sos1, Tnnc1, Trappc10, Vegfb, Vip

Phenotype: increased heart right ventricle size
greater than average size of the right ventricle
Identifier: MP:0010563
Synonyms: enlarged heart right ventricle
Parent terms: is a increased heart ventricle size; is a abnormal heart right ventricle size
Child terms with annotated genes: heart right ventricle hypertrophy (78); increased heart right ventricle weight (7)
